GO term: adenylate cyclase-activating dopamine receptor signaling pathway
Species: Danio rerio
Database: Gene Ontology annotations
Description: An adenylate cyclase-activating G protein-coupled receptor signaling pathway initiated by dopamine binding to its receptor, and ending with the regulation of a downstream cellular process.
Identifier: GO:0007191
Synonyms: dopamine receptor, adenylate cyclase activating pathway; dopamine receptor, adenylyl cyclase activating pathway
Parent terms: is a adenylate cyclase-activating G protein-coupled receptor signaling pathway; is a G protein-coupled dopamine receptor signaling pathway
Aspect: biological process
Evidence codes: IBA biological aspect of ancestor

Genes annotated directly (2):
- drd1a (dopamine receptor D1a): involved in, IBA
- gnas (GNAS complex locus): involved in, IBA
